Organism: Gallus gallus
Source: Gene Ontology annotations
Aspect: cellular component
Evidence codes: IBA biological aspect of ancestor; IEA electronic annotation

Genes annotated directly (6):
- COG1 (component of oligomeric golgi complex 1): part of, IEA
- COG2 (component of oligomeric golgi complex 2): part of, IBA; IEA
- COG3 (component of oligomeric golgi complex 3): part of, IBA; IEA
- COG4 (component of oligomeric golgi complex 4): part of, IBA
- CDC42 (cell division cycle 42): part of, IEA
- TMEM115 (transmembrane protein 115): colocalizes with, IEA

Genes annotated directly: part of, IEA; IBA (4):
- GCOG8 (component of oligomeric golgi complex 8)
- COG5 (component of oligomeric golgi complex 5)
- COG6 (component of oligomeric golgi complex 6)
- COG7 (component of oligomeric golgi complex 7)

GO term: COG complex
A multisubunit tethering complex of the CATCHR family (complexes associated with tethering containing helical rods) that has a role in tethering vesicles to the Golgi prior to fusion. Composed of 8 subunits COG1-8.
Identifier: GO:0017119
Synonyms: conserved oligomeric Golgi complex; Golgi transport complex
Parent terms: is a vesicle tethering complex; part of Golgi apparatus
